Organism: Homo sapiens
Source: miEAA, NPInter precursor

microRNAs (2):
- hsa-mir-107
- hsa-mir-6838

microRNA set: NONHSAG005278
